HOXB8 (homeobox B8)
Homo sapiens, ChEA3 tissue library, liver

Content: genes co-expressed with the factor in samples of this tissue

Co-expressed genes (300):
HOXB6, HOXB9, FAM171B, BTG4, HOXB3, NQO1, JAG1, PERP, FAT1, TAS2R38, AXIN2, CRABP2, FRMD5, CLPSL2, ADGRB2, TXNRD1, HOXB5, TMEM52B, IFNL3P1, HOXB7, KTN1, RP11-794P6.2, HOXB4, PLCB4, ZNF703,
KRT71, IFNGR1, ME1, LPCAT2, PFKM, PDP1, C6orf118, NEBL, HLA-U, BMP4, PTK7, GJA3, NLGN2, CST9LP2, SPEM1, APOBEC3B, MTNR1A, EPHB2, CDCP1, AP2B1, FZD6, NXN, CTD-2537I9.19, SGPL1, ASIC1,
SNX25, CACNG7, CDH24, ASPH, ULBP3, SLC1A5, FAM171A2, FZD2, CHRM1, ABCC1, KITLG, CYB5B, ADAM19, MPP2, OLR1, GSR, SUN3, GLCE, CNTNAP1, PKM, SLC6A6, CCN2, MEIS3, RNF43, TNNT1,
RP11-11A9.1, AC090094.1, FOXD1, PLEKHG4, CDKL2, SEPTIN2, SMAD3, NXPE3, CA11, CCDC136, MLF1, NCS1, SATB2, RP11-598D12.4, TWSG1, FZD7, OR13E1P, ARF3, MAPK12, SGCB, TRERF1, PIANP, SYNGR4, CLSTN1, RP11-208G20.2,
SIX4, OXCT1, NAT14, RP11-579D7.8, P2RX6, ARNT2, REEP2, SH3GL2, GLI2, MPP7, NID2, LLGL1, UGT8, EN2, TMEM35A, MAP4, SCRN1, KCNJ5-AS1, CHN1, SMURF2, LIMK1, SMIM45, DNAJC5G, DBN1, RPSA,
COPG2, IL17RD, P3H3, FRMD6, ADAM9, TIMP2, VANGL1, AIF1L, SEPTIN10, GALNT6, TRIM37, TMEM158, TBATA, CFAP97, UCHL1, HRH1, TP53BP1, TMEM237, DNAI3, MEIS3P1, EEF1A2, BFSP1, NKX3-2, SHANK1, GDF11,
NES, CBARP, LIMA1, FOXF1, MARCHF4, PLEKHB2, VGF, DBIL5P, MSX2, PARVA, CAMSAP1, SLC41A1, CACNB3, CLDND1, DNAJC18, RPRD1A, KIRREL1, AP1S1, EPHB3, TENM4, AC004754.3, GALNT5, LRRC17, ABL1, HUNK,
FKTN, LOXL1, VWDE, JAKMIP3, SIX1, DLX3, BTBD1, HTR6, PAQR5, ANO4, SLC7A8, FJX1, MREGP1, RASSF3, GPSM1, EVI5L, PPM1AP1, ULBP1, SGPP2, AC068831.17, NETO2, GAL, DESI2, NPTXR, NALF1,
TPM2, TRAF3, RGS20, SLC71A2, LPAR1, OBSCN-AS1, IQSEC2, BDKRB2, SLC16A1, NACC1, CTHRC1, PAMR1, BICD1, TMEM184B, SHC3, TMEM221, TRIM62, TRHDE, SEPTIN11, GLG1, DKKL1, EPN2, TWIST2, FAM131B, PLIN3,
RP11-73M18.2, AFAP1, GNA12, CTB-60B18.10, HOXA5, EEF1A1, OPRL1, TUBA1A, PTMA, DISP3, GDF5, CALU, EYA4, LOXL2, FOXL1, USH1G, COTL1, CBX1, FAM90A25P, MBTPS1, SNPH, MRC2, CLIP3, SACS, CTXN1,
PXDN, EDIL3, METTL9, CTB-60B18.23, SOCS5, SEPTIN3, LUZP1, FOCAD, RP11-463O9.1, UBTD1, ARMC9, AXL, SPTLC2, RP11-573D15.1, GXYLT2, GPR107, WLS, RTL6, OR5AC1, LRRN4CL, RP11-1223D19.6, RASD2, PTCH1, NTM, CEP55,
PFN2, AL034550.1, SH3BP4, SMIM43, STOX1, GAS6, ADGRA2, CAVIN1, RP11-599B13.8, BDNF, HIPK4, CSDC2, SPATS2, SRMS, ADAM10, CKAP4, GLIS1, MAP1A, YKT6, SCARA3, SYT11, PIMREG, HMGN4, CHPF2, FMN1
